Therapeutic Target Database, clinical trial target

Drugs by highest clinical status
Phase 1: GC021109 (agonist)
Discontinued in Phase 3: INS 316 (agonist)
Investigative: MRS2782 (agonist); MRS2578 (antagonist); UDP-beta-S (agonist); Up3U (agonist); Rp-5-OMe-UDPalphaB (agonist); MRS2957 (agonist); INS48823 (agonist); MRS2693 (agonist); 3-phenacyl-UDP (agonist); MRS2567 (antagonist); PSB-0952 (inhibitor); 5BrUTP (agonist); RB 2 (inhibitor); 2MeSATP (agonist); adenosine diphosphate (agonist)

Function: Receptor for extracellular UDP > UTP > ATP. The activity of this receptor is mediated by G proteins which activate a phosphatidylinositol-calcium second messenger system.
Class: GPCR rhodopsin
Synonyms: P2Y6; P2RY6; Adenosine P2Y6 receptor
Gene: P2RY6
Target: P2Y purinoceptor 6 (P2RY6)
